Organism: Homo sapiens
Source: miEAA, miRWalk GO mature

microRNAs (172):
hsa-let-7a-3p hsa-let-7a-5p hsa-let-7b hsa-let-7b-5p hsa-let-7c-5p hsa-let-7d-5p hsa-let-7e-5p hsa-let-7f-5p hsa-let-7g-5p hsa-miR-1-3p hsa-miR-100-5p hsa-miR-101-3p hsa-miR-103a-3p hsa-miR-106a-5p hsa-miR-106b-3p hsa-miR-106b-5p hsa-miR-10a-5p hsa-miR-10b-5p hsa-miR-122-5p hsa-miR-1226-3p hsa-miR-1227-3p hsa-miR-1229-3p hsa-miR-124-3p hsa-miR-125a-5p hsa-miR-125b-5p
hsa-miR-1260b hsa-miR-128-3p hsa-miR-129-5p hsa-miR-1296-5p hsa-miR-1301-3p hsa-miR-1303 hsa-miR-130b-3p hsa-miR-130b-5p hsa-miR-132-3p hsa-miR-140-3p hsa-miR-141-3p hsa-miR-142-3p hsa-miR-143-3p hsa-miR-145-5p hsa-miR-146a-5p hsa-miR-146b-5p hsa-miR-148b-3p hsa-miR-149-5p hsa-miR-151a-3p hsa-miR-151a-5p hsa-miR-155-5p hsa-miR-15a-5p hsa-miR-15b-5p hsa-miR-16-5p hsa-miR-17-5p
hsa-miR-181a-5p hsa-miR-181b-5p hsa-miR-181c-5p hsa-miR-181d-5p hsa-miR-183-5p hsa-miR-185-5p hsa-miR-186-5p hsa-miR-188-5p hsa-miR-18a-3p hsa-miR-18a-5p hsa-miR-18b-5p hsa-miR-191-5p hsa-miR-1915-5p hsa-miR-192-5p hsa-miR-193b-3p hsa-miR-196a-5p hsa-miR-196b-5p hsa-miR-197-3p hsa-miR-19a-3p hsa-miR-19b-3p hsa-miR-200a-3p hsa-miR-200b-3p hsa-miR-200c-3p hsa-miR-203a-3p hsa-miR-204-5p
hsa-miR-20a-5p hsa-miR-20b-5p hsa-miR-21-5p hsa-miR-210-3p hsa-miR-212-3p hsa-miR-215-5p hsa-miR-218-5p hsa-miR-221-3p hsa-miR-222-3p hsa-miR-23b-3p hsa-miR-24-3p hsa-miR-25-3p hsa-miR-26a-5p hsa-miR-26b-3p hsa-miR-26b-5p hsa-miR-27a-3p hsa-miR-296-3p hsa-miR-29a-3p hsa-miR-29c-3p hsa-miR-30a-5p hsa-miR-30b-5p hsa-miR-30c-1-3p hsa-miR-30c-2-3p hsa-miR-30c-5p hsa-miR-30d-5p
hsa-miR-30e-3p hsa-miR-30e-5p hsa-miR-31-5p hsa-miR-32-5p hsa-miR-320a-3p hsa-miR-320b hsa-miR-324-3p hsa-miR-324-5p hsa-miR-328-3p hsa-miR-330-5p hsa-miR-331-3p hsa-miR-335-5p hsa-miR-338-3p hsa-miR-339-5p hsa-miR-33a-5p hsa-miR-340-5p hsa-miR-342-3p hsa-miR-346 hsa-miR-34a-3p hsa-miR-34a-5p hsa-miR-361-5p hsa-miR-373-3p hsa-miR-374b-5p hsa-miR-375-3p hsa-miR-378a-5p
hsa-miR-3929 hsa-miR-421 hsa-miR-423-3p hsa-miR-423-5p hsa-miR-424-3p hsa-miR-424-5p hsa-miR-425-5p hsa-miR-4284 hsa-miR-429 hsa-miR-450a-5p hsa-miR-451a hsa-miR-454-3p hsa-miR-455-3p hsa-miR-455-5p hsa-miR-484 hsa-miR-501-3p hsa-miR-503-5p hsa-miR-504-5p hsa-miR-505-3p hsa-miR-505-5p hsa-miR-521 hsa-miR-548b-3p hsa-miR-590-3p hsa-miR-598-3p hsa-miR-605-5p
hsa-miR-615-3p hsa-miR-652-3p hsa-miR-660-5p hsa-miR-671-5p hsa-miR-7-1-3p hsa-miR-7-5p hsa-miR-708-5p hsa-miR-744-5p hsa-miR-760 hsa-miR-769-3p hsa-miR-769-5p hsa-miR-877-3p hsa-miR-877-5p hsa-miR-92a-3p hsa-miR-92b-3p hsa-miR-93-3p hsa-miR-93-5p hsa-miR-96-5p hsa-miR-98-5p hsa-miR-99a-5p hsa-miR-99b-3p hsa-miR-99b-5p

microRNA set: GO0004842 ubiquitin protein ligase activity
